Organism: Homo sapiens
Source: ChEA3 tissue library, urinary
Content: genes co-expressed with the factor in samples of this tissue

Co-expressed genes (300):
FYB1, IGKC, IGLC1, IGHG3, IGLC2, IGHGP, TAGAP, IGHM, CXCR2P1, CCL8, GPRASP3P1, RP11-345J4.6, DERL3, IFNG, RPS3AP6, RPL7P9, RPL23AP59, CTA-276O3.4, RPL41P2, CCL4L2, CCL4, AC092933.3, IGLC7, SIT1, HCST,
TRGC2, BTN3A1, FCRL6, IGLC6, RP11-40C6.2, GZMA, CXCL13, RPL18AP3, PIM2, GZMK, CD8B, EVI2B, TRAC, IGLC3, RP11-253E3.1, CD4, EOMES, IGHG4, MTND6P4, CD3D, XCL2, RP11-12M9.3, AC008759.1, IGLV6-57, RGS10,
GGTA1P, RPS23P8, KLRF1, CD37, HLA-DRB3, XCL1, MS4A7, SIRPG, RP5-1174J21.1, RP11-686D22.10, CD79A, HLA-DPB1, CD52, CTD-2184D3.1, CXCR3, GLCCI1, CLEC4A, RP11-230C9.1, GBP5, RP11-761N21.2, CD2, SH2D1A, CLEC9A, APOBEC3H, TPSAB1,
MS4A4A, CD8A, RP11-277P12.6, CMTM7, CD69, CTD-2320J21.1, ARHGAP30, MTND4P24, EVI2A, IGLJ3, IGHV3-23, TRBC2, IGHJ3, TPSB2, IGKV3-15, RP11-283C24.2, RGS1, MTND6P3, CH17-8C20.5, BCL2A1, GMFG, GIMAP5, C1QA, IGHG1, FPR3,
HLA-DRA, CPNE5, SEC11C, RP11-404E12.1, APOBEC3C, IGKJ5, SLAMF6, ADA2, HIVEP3, IGHV4-34, RP11-563H6.1, RP11-425L10.1, IGHJ4, BCL11B, HLA-DPA2, IGHV1-18, LTB, IGFLR1, CRTAM, EIF1P3, ATP5F1EP2, CXCL10, BTN3A2, PSMB10, DCANP1,
RP11-302F12.1, LAX1, DNAJC25-GNG10, GPR18, TNFRSF17, BTF3P11, IL26, NCR3, CALHM6, RP11-36C20.1, HLA-DRB1, RP11-51F16.8, TBX21, GPSM3, ADCYAP1, IGKV3-7, IGHV7-34-1, RP11-294C11.2, IGHV1-68, CYCSP45, CH17-224D4.2, HCLS1, RP11-24C14.1, TOMM7, IGKV3D-15,
RP11-328L11.1, CXCL9, RPS20P14, MTND4P13, ERVW-2, ACKR1, RPL7P2, CXCR4, HLA-DOA, IGKV1-5, BACC1, GZMM, RP11-174N3.4, RP5-1052M9.1, RP11-67P15.1, OR10X1, HMGB1P22, PTPRCAP, LTF, MTCO2P2, C1QC, MTND4LP1, TRBC1, TIGIT, RPL34P34,
SIGLEC7, PPIAL4E, RP11-655G22.2, TYROBP, WAS, RPL35AP4, RP11-692N5.2, KLF2, IGLV3-22, NCF4, NKG7, IGHV4-28, FAM30B, CCDC152, AC008065.1, JCHAIN, IGHV1-17, IGKJ3, IGHJ3P, TENT5C, BTF3P14, RP11-234N17.1, IGKV1-12, GIMAP7, RPL32P14,
COX17, AC092066.6, SECTM1, CTSW, RPS29, TRBV3-1, RP1-164L12.1, COX7CP1, AC009961.5, C1QB, CLECL1, CTD-2269E23.3, PDCD6, RP11-162O12.1, FGFBP2, IGHV1-46, PLEK, HLA-DOB, CHRNA6, SOCS1, CD3E, CD247, AC012671.2, IFITM2, IGLV3-1,
ROBO2P1, SLC15A3, IGHJ5, RP11-42L13.2, NSMCE3, CIMIP2A, RP11-43D4.2, RP11-298I3.5, HLA-DPA1, CH17-262H11.1, AC009245.3, CCDC74BP1, UBD, CTSS, MTND1P23, AC019084.7, IGLV1-41, GFI1, ARL2BPP6, IRF8, HPRT1P1, PDCD1, NCF1C, CTD-2528L19.3, ALOX5AP,
RP11-771F20.1, TIMM8BP2, HLA-DRB4, AC005786.3, IGLV8-61, RP11-486B10.4, UFM1, IGLV2-34, FCGR1BP, RP11-707G14.8, RP11-162A23.5, FSCN3, PLAAT4, OSM, CD48, MT-ATP8, IRF4, IL2RB, AC079767.3, LINC02694, MTCO1P3, RP5-1099D15.1, NAPSB, IGHA1, CD3G,
AL645728.1, RP1-273G13.2, CD300A, C19orf38, SERP1, SFT2D1, IGHV1-67, UCP2, RNASE1, IFI30, CTC-505O3.1, IGHV4-39, E2F3P1, TRAV8-4, JAK3, EPSTI1, IGLL5, CDK2AP2, IGLV3-21, HLA-DMA, RTN3P1, FCER1G, IGKV3-11, TINF2, TENT4B

Transcription factor: XBP1 (X-box binding protein 1)
